# cxcl13

Organism: Homo sapiens
Source: Harmonizome dataset GeneRIF Biological Term Annotations
Set type: biological term
Association: gene-biological term associations from literature-supported statements describing functions of genes
Measurement: association by literature curation

chemokine (C-X-C motif) ligand 13. B lymphocyte chemoattractant, independently cloned and named Angie, is an antimicrobial peptide and CXC chemokine strongly expressed in the follicles of the spleen, lymph nodes, and Peyer's patches. It preferentially promotes the migration of B lymphocytes (compared to T cells and macrophages), apparently by stimulating calcium influx into, and chemotaxis of, cells expressing Burkitt's lymphoma receptor 1 (BLR-1). It may therefore function in the homing of B lymphocytes to follicles. [provided by RefSeq, Oct 2014] (NCBI Entrez Gene Database, 10563)

Genes (30):
- CCL21 (C-C motif chemokine ligand 21)
- CSF1 (colony stimulating factor 1)
- TNFRSF9 (TNF receptor superfamily member 9)
- TIMP1 (TIMP metallopeptidase inhibitor 1)
- PDCD1 (programmed cell death 1)
- CXCL3 (C-X-C motif chemokine ligand 3)
- CXCL11 (C-X-C motif chemokine ligand 11)
- COL1A1 (collagen type I alpha 1 chain)
- TNF (tumor necrosis factor)
- MME (membrane metalloendopeptidase)
- IL21 (interleukin 21)
- CXCR5 (C-X-C motif chemokine receptor 5)
- SELE (selectin E)
- TNFSF13B (TNF superfamily member 13b)
- CXCL12 (C-X-C motif chemokine ligand 12)
- BCL6 (BCL6 transcription repressor)
- TLR2 (toll like receptor 2)
- CXCL1 (C-X-C motif chemokine ligand 1)
- CCL23 (C-C motif chemokine ligand 23)
- CXCL8 (C-X-C motif chemokine ligand 8)
- MYC (MYC proto-oncogene, bHLH transcription factor)
- CCL19 (C-C motif chemokine ligand 19)
- PEG10 (paternally expressed 10)
- S100A2 (S100 calcium binding protein A2)
- CXCL13 (C-X-C motif chemokine ligand 13)
- CXCL10 (C-X-C motif chemokine ligand 10)
- CCR7 (C-C motif chemokine receptor 7)
- MMP3 (matrix metallopeptidase 3)
- GPR183 (G protein-coupled receptor 183)
- TNFSF11 (TNF superfamily member 11)
